microRNA set: negative regulation of natural killer cell chemotaxis (GO:2000502)
Species: Mus musculus
Database: miEAA, GO Annotations indirect mature

microRNAs (2):
mmu-miR-33-5p, mmu-miR-122-5p
